Organism: Homo sapiens
Source: Enrichr library Rare Diseases GeneRIF ARCHS4 Predictions
Set type: genes associated with a disease
Resource: https://www.ncbi.nlm.nih.gov/gene/about-generif

Genes (200):
HELZ2, GAA, UPF1, MAN2B1, NFE2L1, UBE3C, NIBAN2, ABCC1, CHPF2, NOP9, PATL1, ELL, LRP10, NFKB1, BCL3, SZRD1, FLII, SDF4, OGFR, PIM3, TBC1D2B, ABCD1, GRN, PICALM, PLXNB2,
TAOK2, UBR4, AKT1, GANAB, SBNO2, SLC16A3, MVP, FAM120A, ACTR2, IGF2R, TJP2, FURIN, RRBP1, EIF4G1, ACTR3, TPM4, SPSB1, SRXN1, ACTN1, TICAM1, CANT1, ANAPC2, TLN1, MAPKAPK2, MAFG,
GNS, ANO6, IRAK1, MMP14, CYFIP1, TEP1, RAPGEF1, ADAR, EIF3B, MOGS, IER3, ATP13A3, TNIP1, CEBPB, MYOF, MYH9, ACTN4, SEC16A, TPD52L2, PHRF1, EHD4, BLTP2, U2AF2, HNRNPUL1, FNDC3B,
CALR, UGGT1, HNRNPL, SNX9, TMEM127, ARFGEF2, ACIN1, RAD23B, APH1A, PPARD, B4GALT5, SEPTIN9, PNPLA6, FBRS, CCDC71, STK24, LMNA, IL13RA1, MYO1C, PBX2, PTBP1, DIAPH1, SLC39A7, ARHGEF2, RELB,
PARP4, ARHGEF11, SEC61A1, SQOR, CERS2, SRC, ANKRD52, WDR81, SLC38A10, ANXA11, NUCB1, NPLOC4, GATAD2A, TMEM63B, LRRC59, IQGAP1, CHMP4B, CAST, LASP1, AKT1S1, PLCB3, ISY1-RAB43, NOTCH2, RNF19B, STAT6,
ELF4, KDM2A, NDST1, USP12, RAB5C, MBD2, MGAT1, SMG5, ZC3H12A, HDLBP, SNX33, CARM1, PIEZO1, TRIP12, TRIM25, SUPT6H, NFKB2, WDR1, ERF, PCNX3, CNOT1, MYO1E, SP1, KIAA2013, EHD1,
FLNA, BAX, ERGIC1, DNM2, GAK, INPPL1, NECTIN2, UBP1, TMBIM1, PPP6R1, DLST, MLEC, TGOLN2, UBE2Z, ETF1, TRIP10, PI4K2B, P4HB, LAMP1, ZDHHC5, MYO9B, PVR, MGAT4B, CAPNS1, SLC4A2,
GRINA, FOSL2, EHBP1L1, PTPN1, SURF4, TNFRSF1A, RAB35, GCN1, NACC1, KDM5C, MINK1, DHX38, ARAP1, TFE3, CMTR1, TM9SF3, VASP, MSN, CTSZ, KHNYN, RIPK1, SPHK1, TRAPPC10, INF2, PACSIN2

Set: Rectal neoplasm
